positive regulation of cysteine-type endopeptidase activity (GO:2001056)
Danio rerio, FishEnrichr library GO Biological Process 2018

Set type: genes annotated to a Gene Ontology biological process

Genes (12):
- hdr (hematopoietic death receptor)
- cyfip2 (cytoplasmic FMR1 interacting protein 2)
- baxb (BCL2 associated X, apoptosis regulator b)
- tp53 (tumor protein p53)
- bbc3 (BCL2 binding component 3)
- baxa (BCL2 associated X, apoptosis regulator a)
- pycard (PYD and CARD domain containing)
- esco2 (establishment of sister chromatid cohesion N-acetyltransferase 2)
- rad21a (RAD21 cohesin complex component a)
- bcl2l16 (BCL2 like 16)
- coa8 (cytochrome c oxidase assembly factor 8)
- bmf1 (BCL2 modifying factor 1)
